bis(5'-nucleosyl)-tetraphosphatase activity
Aspergillus nidulans FGSC A4, Gene Ontology annotations

Catalysis of the hydrolysis of P(1),P(4)-bis(5'-nucleosyl)tetraphosphate into two nucleotides.

Identifier: GO:0008796
Parent terms: is a pyrophosphatase activity
Child terms with annotated genes: bis(5'-nucleosyl)-tetraphosphatase (asymmetrical) activity (1)
Aspect: molecular function
Evidence codes: IBA biological aspect of ancestor; IEA electronic annotation

Genes annotated directly (2):
- ANIA_01498 (putative bis(5'-nucleosyl)-tetraphosphatase): enables, IBA
- ANIA_06251 (polyphosphatase DDP1): enables, IEA

Further genes annotated to more specific terms (1):
ANIA_06189
